MP_DELAYED_FERTILIZATION
Mus musculus, MSigDB 2026.2.Mm, Mammalian Phenotype Ontology

a lag in the normal time of onset of the process beginning with penetration of the secondary oocyte by the spermatozoon and completed by fusion of the male and female pronuclei

Exact source: MP:0005411

Members (5):
- Acr (acrosin prepropeptide)
- Acrbp (proacrosin binding protein)
- Dkkl1 (dickkopf-like 1)
- Spesp1 (sperm equatorial segment protein 1)
- Zpbp2 (zona pellucida binding protein 2)
